GO term: tRNA methylation
Species: Aspergillus nidulans FGSC A4
Database: Gene Ontology annotations
Description: The posttranscriptional addition of methyl groups to specific residues in a tRNA molecule.
Identifier: GO:0030488
Parent terms: is a RNA methylation; is a tRNA modification
Child terms with annotated genes: tRNA nucleoside ribose methylation (3); tRNA N1-guanine methylation (2); tRNA C5-cytosine methylation (1); mitochondrial tRNA methylation (1); tRNA (guanine-N7)-methylation (2)
Aspect: biological process
Evidence codes: IBA biological aspect of ancestor; IEA electronic annotation

Genes annotated directly (3):
- ANIA_03603 (tRNA (adenine-N(1)-)-methyltransferase): involved in, IBA; IEA
- trm61 (tRNA 1-methyladenosine methyltransferase subunit GCD14): involved in, IBA; IEA
- trm8 (tRNA (guanine46-N7)-methyltransferase): involved in, IBA; IEA

Genes annotated directly: involved in, IEA (7):
- ANIA_00757 (tRNA (cytosine-C5-)-methyltransferase)
- ANIA_01751 (tRNA methyltransferase TRM7)
- ANIA_09406 (tRNA (guanine26-N2)-dimethyltransferase)
- ANIA_10450 (tRNA (guanine-N2-)-methyltransferase)
- ANIA_10721 (RNA methylation protein TRM112)
- trm5 (tRNA (guanine) methyltransferase)
- trm6 (tRNA 1-methyladenosine methyltransferase subunit GCD10)

Genes annotated directly: involved in, IBA (5):
- ANIA_00130 (tRNA(Phe) (4-demethylwyosine(37)-C(7)) aminocarboxypropyltransferase)
- ANIA_05119 (tRNA (carboxymethyluridine(34)-5-O)-methyltransferase)
- ANIA_06522 (tRNA modification GTPase)
- ppm2
- trm44 (tRNA (uracil) methyltransferase)

Further genes annotated to more specific terms (4):
- ANIA_05215 (tRNA (34-2'-O)-methyltransferase regulator RTT10)
- ANIA_06349 (tRNA methylation protein TRM732)
- trm10 (tRNA (guanine(9)-N(1))-methyltransferase)
- trm82 (putative tRNA methyltransferase)
